Pathway: Regulation of TP53 Activity through Association with Co-factors
Species: Rattus norvegicus
Database: Reactome, Enrichment Map gene sets
Identifier: 10186279
Note: members projected from human orthologs

Genes (14):
Tp53, Pou4f1, Pou4f2, Phf20, Akt1, Ppp1r13b, Banp, Tp53bp2, Akt2, Tp73, Zfp385a, Ppp1r13l, Tp63, Akt3
